regulation of protein kinase activity
Xenopus tropicalis, Gene Ontology annotations

Any process that modulates the frequency, rate or extent of protein kinase activity.

Identifier: GO:0045859
Parent terms: is a regulation of protein phosphorylation; is a regulation of kinase activity
Child terms with annotated genes: negative regulation of protein kinase activity (2); regulation of protein tyrosine kinase activity (2); regulation of protein serine/threonine kinase activity (1)
Aspect: biological process
Evidence codes: ISS sequence or structural similarity

Genes annotated directly (1):
- smg8 (SMG8 nonsense mediated mRNA decay factor): acts upstream of or within, ISS

Further genes annotated to more specific terms (3):
- cdk12 (cyclin-dependent kinase 12)
- zfyve28a (zinc finger FYVE-type containing 28a)
- zgpat (zinc finger, CCCH-type with G-patch domain)
